Organism: Danio rerio
Source: FishEnrichr library Phenotype GeneRIF
Set type: genes linked to the term through PubMed papers that mention both

Genes (17):
wnt3a nusap1 aldh1a2 chrna4b irx4a zic4 tgfb3 zic1 htt 192346 dlx1a crip2 dlx2a hoxb1a pknox1.2 ppp1r14aa chrna6

Gene set: neural crest hindbrain
